Pseudofolliculitis
Homo sapiens, DisGeNET, all sources

UMLS: C0406191
Class: Disease or Syndrome

Score below 0.1, mostly text-mined (8):
ESR1, PAFAH1B1, ABCB1, YWHAE, TBC1D9, SF3B1, TET2, ASXL1
